glycerophosphocholine cholinephosphodiesterase activity
Macaca mulatta, Gene Ontology annotations

Catalysis of the reaction: sn-glycero-3-phosphocholine + H2O = choline phosphate + glycerol + H+.

Identifier: GO:0047390
Parent terms: is a phosphoric diester hydrolase activity
Aspect: molecular function
Evidence codes: IBA biological aspect of ancestor; IEA electronic annotation

Genes annotated directly (1):
- ENPP6 (ectonucleotide pyrophosphatase/phosphodiesterase 6): enables, IBA; IEA
